Organism: Homo sapiens
Source: Probes & Drugs

Targets (17):
- ALDH1A1 (aldehyde dehydrogenase 1 family member A1): biochemical pActivity 4.6
- ATM (ATM serine/threonine kinase): biochemical pActivity 5.1
- DNMT1 (DNA methyltransferase 1): biochemical pActivity 5.22
- FBXO3 (F-box protein 3): biochemical pActivity 6.05
- FFP: biochemical pActivity 4.6
- HKDC1 (hexokinase domain containing 1): biochemical pActivity 5.05
- HTT (huntingtin): biochemical pActivity 4.7
- KMT2A (lysine methyltransferase 2A): biochemical pActivity 4.5
- LMNA (lamin A/C): biochemical pActivity 5.35
- MAPT (microtubule associated protein tau): biochemical pActivity 5.55
- MEN1 (menin 1): biochemical pActivity 4.5
- NPSR1 (neuropeptide S receptor 1): biochemical pActivity 4.9
- PDLIM7 (PDZ and LIM domain 7): cellular pActivity 5.31
- RECQL (RecQ like helicase): biochemical pActivity 4.4
- RORC (RAR related orphan receptor C): biochemical pActivity 5.22
- TGR: biochemical pActivity 4.25
- THRB (thyroid hormone receptor beta): biochemical pActivity 4.7

Compound: PD148118
